Organism: Rattus norvegicus
Source: Rat Genome Database disease ontology annotations
Evidence codes: ISO sequence orthology

Genes annotated directly (1):
- Psca (prostate stem cell antigen): ISO from CTD PMID:18488030

Disease: linitis plastica
A condition where the stomach wall becomes thickened, rubbery and loses its ability to distend. The stomach assumes a 'leather bottle' shape. It is most often seen in adenocarcinoma of the stomach. The term is often used synonymously with diffuse adenocarcinoma of the stomach.
Identifier: DOID:4023
Synonyms: leather-bottle stomach
Parent terms: is a scirrhous adenocarcinoma; is a gastric diffuse adenocarcinoma
